# glycine binding

Organism: Escherichia coli K-12
Source: Gene Ontology annotations
Aspect: molecular function
Evidence codes: IPI physical interaction; NAS non-traceable author statement

Binding to glycine, aminoethanoic acid.

Complexes and other annotated entities (2):
- Glycine cleavage system complex: enables, NAS PMID:8375392
- Glycine/Proline betaine ABC transporter complex: enables, IPI PMID:23249124

Identifier: GO:0016594
Synonyms: aminoacetic acid binding; aminoethanoic acid binding; Gly binding
Parent terms: is a amino acid binding; is a carboxylic acid binding; is a cation binding
